# Farmer's lung

Organism: Homo sapiens
Source: Enrichr library Rare Diseases AutoRIF Gene Lists
Set type: genes associated with a disease
Resource: https://amp.pharm.mssm.edu/geneshot/

Genes (60):
- HLA-C (major histocompatibility complex, class I, C)
- MAL (mal, T cell differentiation protein (MAL blood group))
- IL2 (interleukin 2)
- GATA3 (GATA binding protein 3)
- REN (renin)
- CCL4 (C-C motif chemokine ligand 4)
- TLR2 (toll like receptor 2)
- MARS1 (methionyl-tRNA synthetase 1)
- CFP (complement factor properdin)
- TUB (TUB bipartite transcription factor)
- CD4 (CD4 molecule)
- HLA-B (major histocompatibility complex, class I, B)
- PDF (peptide deformylase, mitochondrial)
- HP (haptoglobin)
- ARC (activity regulated cytoskeleton associated protein)
- CIC (capicua transcriptional repressor)
- C3 (complement C3)
- KIT (KIT proto-oncogene, receptor tyrosine kinase)
- IL17A (interleukin 17A)
- IL10 (interleukin 10)
- SLPI (secretory leukocyte peptidase inhibitor)
- MICA (MHC class I polypeptide-related sequence A)
- IL13 (interleukin 13)
- ACE (angiotensin I converting enzyme)
- CRP (C-reactive protein)
- PALM (paralemmin)
- HLA-A (major histocompatibility complex, class I, A)
- BAD (BCL2 associated agonist of cell death)
- TDH (L-threonine dehydrogenase (pseudogene))
- PKD1 (polycystin 1, transient receptor potential channel interacting)
- POR (cytochrome p450 oxidoreductase)
- MUC1 (mucin 1, cell surface associated)
- MYD88 (MYD88 innate immune signal transduction adaptor)
- EAPP (E2F associated phosphoprotein)
- LEP (leptin)
- RELA (RELA proto-oncogene, NF-kB subunit)
- FEV (FEV transcription factor, ETS family member)
- CCR2 (C-C motif chemokine receptor 2)
- IL17RA (interleukin 17 receptor A)
- CD86 (CD86 molecule)
- CCL3 (C-C motif chemokine ligand 3)
- CD14 (CD14 molecule)
- TLR9 (toll like receptor 9)
- IL17C (interleukin 17C)
- COMT (catechol-O-methyltransferase)
- CCL2 (C-C motif chemokine ligand 2)
- DDT (D-dopachrome tautomerase)
- MIP (major intrinsic protein of lens fiber)
- KL (klotho)
- IL4 (interleukin 4)
- MED1 (mediator complex subunit 1)
- CD2 (CD2 molecule)
- STH (saitohin)
- TLR4 (toll like receptor 4)
- ABO (ABO, alpha 1-3-N-acetylgalactosaminyltransferase and alpha 1-3-galactosyltransferase)
- CD44 (CD44 molecule (IN blood group))
- SRI (sorcin)
- IL6 (interleukin 6)
- TNF (tumor necrosis factor)
- TBX21 (T-box transcription factor 21)
